Plastid membrane
Homo sapiens, Enrichr library Jensen COMPARTMENTS

Set type: proteins located in a subcellular compartment
Resource: http://compartments.jensenlab.org/

Genes (235):
A4GALT, ABCB1, ABCC2, ABCG2, ADA, ADAR, ADCY5, ADIPOQ, ADSL, AFF2, AFM, AGL, AKT1, ALAD, ALB, ALDH1A1, ALDH1A3, AP1AR, APEX1, APOBEC3A, APOBEC3G, APOE, ARHGEF17, ARL2, BAG6,
BARX1, BATF, BDKRB1, BGLAP, BMI1, C1S, CACNA2D1, CACNB3, CCN6, CD248, CD44, CD47, CHRM2, CHURC1, CIC, CMKLR1, COMMD3, COQ9, CPOX, CPSF4, CPT1A, CRB2, CREM, CTBS, CTPS1,
CTSC, CXCR4, CYP19A1, CYP26A1, CYP27A1, DECR1, DELEC1, DESI2, DLD, DRD2, DRD4, EFS, EGFR, ELK4, EPCAM, EPHA2, ERBB2, EXT1, F2, F5, FARP1, FECH, FGFR2, FH, FSD1,
FZD8, GBX1, GDPGP1, GPA33, GPI, GREM2, GRPEL1, GSR, GZMM, HDC, HIF3A, HNF1A, HOXA4, HOXD10, HOXD12, HSA-LET-7C-5P, HSA-MIR-10B-5P, HSA-MIR-424-5P, HSP90AA1, HSPA4, HSPB8, IFT80, IGF2BP3, IGLL1, IGLL5,
IL19, IL20RA, IL20RB, IL6, INS, IRGC, ITGA2, ITGA6, ITGB3, ITPA, KANTR, KEL, KNG1, KRT75, LMX1B, LTC4S, LYPD4, MAMLD1, MC3R, MC4R, MC5R, MGAM, MLX, MOXD1, MPC1,
MSC, MT-CYB, MYDGF, MYMK, NAA15, NALF2, NANOG, NAT8, NLE1, NME3, NOS1AP, NOTCH1, NPFF, NPFFR1, NPFFR2, NTHL1, NUDT3, NUMB, OPN1SW, OPRM1, OXT, PAH, PBX3, PDCD10, PDLIM5,
PES1, PGAM2, PHOSPHO2, PLAG1, PLK1, PLXDC1, PNKD, PNLIP, POLR2E, POU5F1, PPOX, PRAC1, PRDM10, PROM1, PRPF18, PRRT2, PSENEN, PSMD10, PTTG1IP, PYCR1, RAB15, RASD2, RETREG1, RHBDF2, RHBDL1,
RHCE, RPA1, RPL23A, RRS1, SAMHD1, SAMM50, SCD, SCNN1B, SERPINA1, SERPINA10, SERPINC1, SFI1, SLC13A5, SLC22A3, SLC25A1, SLC25A3, SLC25A46, SLC26A3, SLC45A3, SLC4A4, SLC4A8, SLC6A3, SLITRK1, SNORA22, SNORA80E,
SOX2, SPINT2, SPOCK1, SRR, ST6GALNAC1, STAT3, STOM, STX8, SYNRG, TAF2, TIMM8B, TOB2, TP53, TPH2, TRO, TRPC4, TTPA, TUBA4A, TYRO3, TYRP1, U5, UBR1, UMPS, USP21, VIT,
WDTC1, WFS1, WWP2, XK, YAP1, YME1L1, ZFHX4, ZMYM2, ZNF346, ZSWIM2
